GPI
Homo sapiens, Harmonizome dataset Pathway Commons Protein-Protein Interactions

glucose-6-phosphate isomerase. This gene encodes a member of the glucose phosphate isomerase protein family. The encoded protein has been identified as a moonlighting protein based on its ability to perform mechanistically distinct functions. In the cytoplasm, the gene product functions as a glycolytic enzyme (glucose-6-phosphate isomerase) that interconverts glucose-6-phophsate and fructose-6-phosphate. Extracellularly, the encoded protein (also referred to as neuroleukin) functions as a neurotrophic factor that promotes survival of skeletal motor neurons and sensory neurons, and as a lymphokine that induces immunoglobulin secretion. The encoded protein is also referred to as autocrine motility factor based on an additional function as a tumor-secreted cytokine and angiogenic factor. Defects in this gene are the cause of nonspherocytic hemolytic anemia and a severe enzyme deficiency can be associated with hydrops fetalis, immediate neonatal death and neurological impairment. Alternative splicing results in multiple transcript variants. [provided by RefSeq, Jan 2014] (NCBI Entrez Gene Database, 2821)

Link: http://www.ncbi.nlm.nih.gov/gene/2821
Set type: interacting protein
Association: protein-protein associations from low-throughput or high-throughput protein-protein interaction data
Measurement: association by data aggregation

Genes (709):
AAK1, AAMP, AARS1, ABAT, ABCF1, ACAA1, ACAD9, ACAT1, ACLY, ACO2, ACTA2, ACTB, ACTBL2, ACTC1, ACTN1, ACTN4, AGL, AGO1, AGO2, AHCY, AHNAK, AHSA1, AIFM1, ALB, ALDH1B1,
ALDH3A2, ALDOA, ALDOC, ALYREF, AMFR, AMPD1, ANAPC1, ANK2, ANKFY1, ANP32A, ANP32B, ANXA2, ANXA5, AP2A1, AP2M1, AP3D1, APEX1, ARF1, ARF3, ARG1, ARHGAP1, ARPC4, ASB15, ASNS, ASS1,
ATG16L1, ATG3, ATG4B, ATG7, ATIC, ATP2A2, ATP5F1A, ATP5F1B, ATP6V1G2, AZGP1, BAG3, BAG4, BCL2L2-PABPN1, BUB3, BZW1, C11orf68, C18orf32, C1QBP, CAD, CALR, CAND1, CANX, CAPRIN1, CAPZB, CARM1,
CCP110, CCT2, CCT3, CCT6A, CCT7, CDC5L, CDC73, CDK1, CDK2, CDK5, CDSN, CFL1, CHTOP, CKAP4, CKB, CLIC1, CLTC, CLTCL1, CNDP2, COPA, COPG1, CORO1C, CPAP, CPS1, CPSF6,
CRY1, CRY2, CS, CSE1L, CSNK2A1, CSTA, CTPS1, CTSA, CTSD, CTTN, CUL3, CUL9, DAGLB, DAP3, DAZAP1, DCPH1, DDX1, DDX17, DDX21, DDX24, DDX39A, DDX39B, DDX3X, DDX41, DDX5,
DGAT2L7P, DHX15, DHX29, DHX30, DHX36, DHX9, DLAT, DLST, DNAJA1, DNAJA2, DNAJC10, DNM1L, DOK1, DOK7, DPF2, DSG1, DSG4, DSP, DTD1, DUT, DYNC1H1, DYNC1LI1, EBNA1BP2, ECPAS, EEF1A1,
EEF1A2, EEF1B2, EEF1D, EEF1G, EEF2, EFTUD2, EIF2AK2, EIF4A1, EIF4A3, EIF4G3, EIF5A, ELAVL1, ENO1, ENO2, ENO3, EPRS1, ESYT1, ETFA, EWSR1, EXOSC3, EZR, FAM110A, FAM110B, FAM91A1, FASN,
FAU, FERMT2, FIS1, FKBP1A, FLG, FLG2, FLNA, FLNB, FLNC, FOXK1, FOXK2, FTO, FTSJ3, FUS, FYCO1, G3BP1, G3BP2, G6PD, GABARAP, GABARAPL2, GANAB, GAPDH, GAPVD1, GARS1, GFAP,
GGH, GLO1, GM2A, GMPS, GOT1, GOT2, GPC6, GRWD1, GSN, GSTP1, GTF3C3, GTF3C4, GTPBP4, GUCY2F, GYG1, GYS1, H1-10, H1-2, H2AC4, H2BC13, H2BC21, H4C6, HACD3, HADHA, HADHB,
HDHD5, HEBP2, HERC2, HNRNPA0, HNRNPA1, HNRNPA2B1, HNRNPA3, HNRNPAB, HNRNPC, HNRNPCL1, HNRNPD, HNRNPDL, HNRNPF, HNRNPH1, HNRNPH2, HNRNPH3, HNRNPK, HNRNPL, HNRNPM, HNRNPR, HNRNPU, HNRNPUL1, HSD17B10, HSP90AA1, HSP90AA2P,
HSP90AB1, HSP90AB2P, HSP90B1, HSPA1B, HSPA1L, HSPA4, HSPA4L, HSPA5, HSPA6, HSPA7, HSPA8, HSPA9, HSPB1, HSPD1, HSPE1, HSPH1, HUWE1, HYOU1, IARS1, IDH1, IDH2, IGF2BP1, IGF2BP3, IGFBP3, ILF2,
ILF3, IMPDH2, INPP4B, IPO5, IPO7, IQGAP1, IQSEC1, IRGQ, ISG15, JUP, KARS1, KCNH2, KEAP1, KHSRP, KLHL12, KPNB1, KRT1, KRT10, KRT13, KRT14, KRT16, KRT18, KRT19, KRT2, KRT24,
KRT3, KRT31, KRT33B, KRT35, KRT5, KRT6A, KRT6B, KRT6C, KRT71, KRT75, KRT76, KRT77, KRT78, KRT8, KRT80, KRT82, KRT85, KRT9, KYAT3, KYNU, LANCL1, LARP1, LDHA, LGALS3BP, LIN7A,
LRRC15, LRRC47, LTV1, LUC7L2, LYAR, MAP1A, MAP1B, MAP1LC3B, MAP1S, MARK2, MARS1, MATR3, MCC, MCCC2, MCM3, MCM5, MDH2, MDM2, MED14, MIF, MMP2, MOGS, MOV10, MPP2, MTHFD1,
MTPN, MYBBP1A, MYH10, MYH9, NACA, NACA4P, NAP1L1, NAP1L4, NBR1, NCBP1, NEDD4, NEK9, NEURL4, NFKB1, NHERF1, NIF3L1, NIPSNAP1, NIPSNAP2, NME1, NME2, NME2P1, NOC3L, NOM1, NOP2, NPEPPS,
NPM1, NSDHL, NUCLEOLIN, NUDT1, NUDT21, NUMA1, NUP210, NUP88, OPA1, OTUB1, OXSR1, P4HB, PA2G4, PABPC1, PABPC4, PABPN1, PACS1, PAICS, PAIP2, PARP14, PCBP1, PCK2, PCMT1, PCNA, PDCD6,
PDCD6IP, PDHB, PDIA3, PDIA4, PDIA6, PDXK, PEBP1, PEF1, PER1, PER2, PFKL, PFKP, PFN1, PFN2, PGK1, PGM2, PHB1, PHB2, PHGDH, PKLR, PKM, PKP1, PLCB3, PLEC, PLOD1,
PLOD3, PLRG1, POLR2E, PPIA, PPIB, PPP1CC, PPP2R1A, PPP2R2D, PPP3CB, PRDX1, PRDX2, PRDX3, PRDX4, PRDX6, PRKAR2A, PRKCI, PRKDC, PRMT1, PRPF19, PRPF38B, PRPF6, PRPF8, PRPH, PRXL2A, PSMA5,
PSMA7, PSMB2, PSMC1, PSMC6, PSMD2, PSMD6, PSPC1, PTBP1, PUF60, PURA, PUS1, PWP1, PYGB, PYGL, PYGM, RAB10, RAB11FIP5, RAB1A, RAB7A, RACK1, RAE1, RAN, RANBP2, RANBP6, RAP2C,
RASSF5, RBBP4, RBM28, RBM34, RBM39, RBM4B, RBMX, RBMXL2, RCBTB1, RCN1, RCN2, RFC1, RFC2, RFC4, RO60, RPL10, RPL10A, RPL10L, RPL11, RPL12, RPL13, RPL13A, RPL14, RPL15, RPL18,
RPL19, RPL21, RPL22, RPL23, RPL23A, RPL24, RPL27, RPL28, RPL3, RPL30, RPL31, RPL34, RPL35A, RPL36, RPL38, RPL4, RPL5, RPL6, RPL7, RPL7A, RPL8, RPLP0, RPLP1, RPLP2, RPS10,
RPS11, RPS13, RPS14, RPS15A, RPS16, RPS17, RPS18, RPS19, RPS2, RPS20, RPS23, RPS24, RPS25, RPS3, RPS4X, RPS5, RPS6, RPS7, RPS8, RPS9, RPTN, RRP1, RRP12, RSL1D1, RTCB,
RTRAF, RUVBL1, RUVBL2, S100A9, SACK1H, SAFB, SAFB2, SAMHD1, SARS1, SDHA, SEC22B, SEC23A, SEC23B, SEC24C, SERBP1, SERPINB3, SERPINH1, SF3B1, SF3B4, SFPQ, SHMT1, SHMT2, SIN3A, SLC16A1, SLC25A13,
SLC25A3, SLC25A5, SLC25A6, SLC3A2, SMARCA4, SMARCB1, SMARCC1, SMARCC2, SMC1A, SNRNP200, SNRNP27, SNRNP70, SNRPA, SNRPB, SNRPC, SNRPD1, SNRPD2, SNRPD3, SNRPE, SNRPF, SNRPG, SNX24, SPTAN1, SPTBN1, SQSTM1,
SRRM2, SRSF1, SRSF10, SRSF11, SRSF2, SRSF3, SRSF4, SRSF5, SRSF6, SRSF7, SSB, SSBP1, SSR4, STBD1, STIP1, STK3, STK4, STOX2, STRAP, STRBP, SUMO1, SUMO3, SYNCRIP, SYNE1, TAF15,
TAGLN2, TARDBP, TBC1D2B, TCP1, TFG, TFRC, TGM1, TGM3, THOC6, TIA1, TIAL1, TIMM44, TIMM50, TKT, TMC1, TMED10, TMEM160, TMEM256, TMX1, TNPO2, TNRC6B, TOP1, TPI1, TPM1, TRA2A,
TRAP1, TRIM21, TRIM25, TRIM28, TRIM45, TSLIG3A, TSR1, TSR2, TTBK2, TTN, TUBA1A, TUBA1B, TUBA1C, TUBA3C, TUBA4A, TUBB, TUBB1, TUBB2A, TUBB3, TUBB4B, TUFM, TUT4, TXN, U2AF1, U2AF2,
UBA1, UBA5, UBA52, UBC, UBE2L3, UGDH, UNC80, VCL, VCP, VIM, VPS13B, VPS45, VSIG8, WBP2, WDR1, WDR48, WDR5, WDR62, WDR77, XPNPEP3, XPO5, XRCC5, XRCC6, XRN2, YAE1,
YBX1, YBX3, YWHAB, YWHAE, YWHAZ, ZNF207, ZNF326, ZNF638, ZNFX1
